Potassium depletion
Homo sapiens, DisGeNET, all sources

UMLS: C1971021
Class: Disease or Syndrome

Score below 0.1, mostly text-mined (6):
- ADK (adenosine kinase)
- GH1 (growth hormone 1)
- IGF1 (insulin like growth factor 1)
- SLC12A3 (solute carrier family 12 member 3)
- SLC4A4 (solute carrier family 4 member 4)
- SLC26A7 (solute carrier family 26 member 7)
